# CAGUAAA

Organism: Sus scrofa
Source: miEAA, miRBase Seed family mature

microRNAs (1):
ssc-miR-545-5p
